microRNA set: UUAUGCA
Species: Mus musculus
Database: miEAA, miRBase Seed family mature

microRNAs (1):
mmu-miR-491-3p
